VALDECOXIB
Homo sapiens, Probes & Drugs

Targets (33):
- MT-CO1 (mitochondrially encoded cytochrome c oxidase I): biochemical pActivity 4.02
- CA14 (carbonic anhydrase 14): biochemical pActivity 6.97
- CA15: biochemical pActivity 7.18
- CA12 (carbonic anhydrase 12): inhibitor; biochemical pActivity 7.89
- CAN2: biochemical pActivity 6.15
- CA4 (carbonic anhydrase 4): biochemical pActivity 5.87
- MTCA1: biochemical pActivity 4.89
- SLC6A2 (solute carrier family 6 member 2): biochemical pActivity 5.2; cellular pActivity 5.54
- CA: biochemical pActivity 7.54; cellular pActivity 7.54
- NCE103: biochemical pActivity 7.01
- CA3 (carbonic anhydrase 3): inhibitor; biochemical pActivity 4.11
- CA2 (carbonic anhydrase 2): inhibitor; biochemical pActivity 7.37; cellular pActivity 5.34
- CA13 (carbonic anhydrase 13): biochemical pActivity 6.37
- 1272966: biochemical pActivity 6.79
- CA5A (carbonic anhydrase 5A): biochemical pActivity 6.04
- LMNA (lamin A/C): biochemical pActivity 4.45
- CA5B (carbonic anhydrase 5B): biochemical pActivity 7.06
- PDE4A (phosphodiesterase 4A): biochemical pActivity 4.73
- MTCA2: biochemical pActivity 6.17
- ADRB2 (adrenoceptor beta 2): biochemical pActivity 4.68
- MT-CO2 (mitochondrially encoded cytochrome c oxidase II): biochemical pActivity 5.96
- CA9 (carbonic anhydrase 9): biochemical pActivity 7.57
- PTGS1 (prostaglandin-endoperoxide synthase 1): biochemical pActivity 4.57
- CA6 (carbonic anhydrase 6): biochemical pActivity 6.24
- CYP3A4 (cytochrome P450 family 3 subfamily A member 4): biochemical pActivity 4.8
- ADRB1 (adrenoceptor beta 1): biochemical pActivity 5.08
- CA1 (carbonic anhydrase 1): biochemical pActivity 4.27
- CHRM1 (cholinergic receptor muscarinic 1): cellular pActivity 4.93
- PTGS2 (prostaglandin-endoperoxide synthase 2): inhibitor; biochemical pActivity 8.3; cellular pActivity 6.74; drug target
- CA7 (carbonic anhydrase 7): biochemical pActivity 5.41
- ADORA1 (adenosine A1 receptor): biochemical pActivity 4.56
- ADORA3 (adenosine A3 receptor): biochemical pActivity 4.62
- ADRA2B (adrenoceptor alpha 2B): biochemical pActivity 4.72
